Organism: Sus scrofa
Source: Gene Ontology annotations
Aspect: biological process
Evidence codes: IEA electronic annotation

Genes annotated directly: involved in, IEA (8):
CCDC32, CHD7, FLRT3, IL11RA, LDB1, LHX1, SSBP3, STRA6

Further genes annotated to more specific terms (251):
GPR158, RAPGEF2, PCM1, MCPH1, CLN5, NEUROG2, NEUROD1, EMX1, MAST1, PTCHD1, SOX3, SALL3, DNAJC30, CNTN5, OGDH, TUBB2B, NDNF, SEMA6B, POU3F3, PLXNA4, GSX2, PLXNB2, IER3IP1, ABCB6, CSF1R,
NNAT, ATP6AP2, LRRK2, KIF26A, C5H12orf57, HSPG2, EML1, RTN2, KCNE1, FOXB1, SOX14, SETD1A, TYRO3, SUN1, CXCR4, PHOX2B, SMC4, RHOA, SEZ6L2, CTNS, ANAPC7, SMC2, PAFAH1B1, NKX2-1, WNT9B,
TBR1, LMTK1, SHROOM4, SCYL2, WNT1, LMX1A, TGFB3, MSX1, EPHB3, HESX1, SHH, PPT1, BGLAP, ATXN1, MACO1, PCDH18, GRID2, TSKU, C21orf91, BLOC1S2, PAX4, CDK5R2, EDNRA, COQ8B, ROBO1,
NUMB, PLXNA1, FOXC1, AKNA, SZT2, VAX1, FAIM2, DIAPH1, DHX37, KDM4B, VPS51, SOX11, SOX6, COL4A1, SMO, CEND1, PTPN11, TGFB1, FOXG1, EGR2, SOX1, TRNP1, CCDC85C, BRINP1, POU3F1,
WNT2B, CLP1, SLIT2, NRCAM, LHX8, FEZF2, METTL14, WNT2, TOX, NTRK2, FOXJ2, PBX2, SCT, ZNF365, PROP1, HES5, ZNF335, NFIB, NAV2, PRICKLE1, WNT7A, INHBA, NDUFS4, SIN3A, SOX4,
PBX1, CNTN6, ADGRG1, RTN4, NRP2, EN1, SOX21, ANKRD11, SRGAP2, NIPBL, FOXJ1, LRP6, GRHL2, FAT4, ASCL1, KIF14, RTN4RL2, SALL1, DISC1, CX3CR1, AQP1, NCAPG2, ECE2, ZMIZ1, WDR62,
LAMB1, TYROBP, VAX2, BMP7, MEIS2, TMX2, CITED1, EP300, TRAPPC9, CRISPLD2, AKIRIN2, LAMA1, HSD17B7, FEZF1, DCT, MACROD2, UFC1, CNTN1, ATXN1L, SEMA4C, MACROH2A2, RRAS, NKX2-6, TMEM108, MEIS3,
JHY, EPHA7, CDK5R1, DAB2IP, EPHB2, UTP3, SLC23A1, GIT2, SOX12, HSPA5, SIX3, DRAXIN, BPTF, SEMA3E, CTNNB1, UQCRQ, PBX4, WNT3A, NFASC, GIT1, NUMBL, AFG2A, FUT1, ERBB4, MDK,
DMBX1, CENPF, AMIGO2, WHRN, FXR1, NARS1, HAP1, NEUROG1, SLC6A17, NOTO, SEZ6L, CHD5, ZIC1, PTF1A, MFSD2A, PLXNA3, DSCAML1, CRISPLD1, SEMA3A, EMX2, WNT5A, MATCAP1, PALS1, ROBO2, PAPLN,
OTX1, DLL1, WNT3, RTN4R, RAB3GAP1, UGP2, POU3F2, CD3E, APOD, ME3, CDK5RAP2, AMIGO1, EOMES, SLC1A1, NEUROD2, ATF2, CCDC141, ATF5, NRP1, TBC1D23, POU3F4, AMIGO3, BAG6, KCNA1, PROX1,
BTBD3

GO term: head development
The biological process whose specific outcome is the progression of a head from an initial condition to its mature state. The head is the anterior-most division of the body.
Identifier: GO:0060322
Parent terms: is a animal gross anatomical part developmental process
Child terms with annotated genes: brain development (242); head morphogenesis (15); face development (16)
